Organism: Mus musculus
Source: Alliance of Genome Resources disease annotations
Evidence codes: IEA electronic annotation; TAS traceable author statement

Associated genes (8):
- Asxl1 (ASXL transcriptional regulator 1): implicated, TAS (Tg(Vav1-Asxl1*Y588X)#Fcy) PMID:29113963 | implicated via orthology, IEA based on asxl1 (Dre)
- Csf3r (colony stimulating factor 3 receptor): marker via orthology, IEA based on CSF3R (Hsa)
- Tet2 (tet methylcytosine dioxygenase 2): implicated via orthology, IEA based on TET2 (Hsa)
- Etv6 (ets variant 6): implicated via orthology, IEA based on ETV6 (Hsa)
- Pdgfrb (platelet derived growth factor receptor, beta polypeptide): implicated via orthology, IEA based on PDGFRB (Hsa) | implicated, TAS (Pdgfrb<b2b2903Clo>)
- Ddx41 (DEAD box helicase 41): implicated via orthology, IEA based on DDX41 (Hsa)
- Cbl (Cbl proto-oncogene): implicated via orthology, IEA based on cbl (Dre)
- Jak2 (Janus kinase 2): implicated, TAS (Jak2<tm1.1Ble>) PMID:29202466

Further genes annotated to more specific terms (19):
Elane, Cd36, Gata1, Thpo, Gstm2, Gstm6, Mpl, Vwf, Gstm3, Gstm1, Bcl2l1, Calr, Cd40lg, Sh2b3, Hfe, Myb, Gsr, Vcam1, Epor

Disease: myeloproliferative neoplasm
A myeloid neoplasm that is characterized by a group of slow growing blood cancers in which large numbers of abnormal red blood cells, white blood cells, or platelets grow and spread in the bone marrow and the peripheral blood.
Identifier: DOID:2226
Synonyms: chronic myeloproliferative disease; chronic myeloproliferative disorder; CMPD; CMPD, U; Myeloproliferative Neoplasms
Parent terms: is a myeloid neoplasm
Child terms with annotated genes: transient myeloproliferative syndrome (1); essential thrombocythemia (11); polycythemia vera (11)
